mcm
Homo sapiens, Harmonizome dataset GeneRIF Biological Term Annotations

Set type: biological term
Association: gene-biological term associations from literature-supported statements describing functions of genes
Measurement: association by literature curation

Genes (24):
- KAT7 (lysine acetyltransferase 7)
- SMARCA5 (SNF2 related chromatin remodeling ATPase 5)
- RAD51 (RAD51 recombinase)
- USP7 (ubiquitin specific peptidase 7)
- MCM5 (minichromosome maintenance complex component 5)
- MCM9 (minichromosome maintenance 9 homologous recombination repair factor)
- MMAA (metabolism of cobalamin associated A)
- GMNN (geminin DNA replication inhibitor)
- MCM7 (minichromosome maintenance complex component 7)
- APBB1 (amyloid beta precursor protein binding family B member 1)
- MCM6 (minichromosome maintenance complex component 6)
- RAD52 (RAD52 DNA repair protein)
- CHEK1 (checkpoint kinase 1)
- MCM4 (minichromosome maintenance complex component 4)
- HDAC11 (histone deacetylase 11)
- MCM2 (minichromosome maintenance complex component 2)
- MCM3 (minichromosome maintenance complex component 3)
- MMUT (methylmalonyl-CoA mutase)
- MCMBP (minichromosome maintenance complex binding protein)
- TOP2A (DNA topoisomerase II alpha)
- ATM (ATM serine/threonine kinase)
- FANCD2 (FA complementation group D2)
- CDT1 (chromatin licensing and DNA replication factor 1)
- BLM (BLM RecQ like helicase)
